# Flat face

Organism: Homo sapiens
Source: Human Phenotype Ontology gene annotations

Absence of concavity or convexity of the face when viewed in profile.

Genes with this phenotype in their diseases (115):
- B4GALT7 (beta-1,4-galactosyltransferase 7): Ehlers-Danlos syndrome, spondylodysplastic type, 1 (OMIM:130070, 29/32)
- PRMT7 (protein arginine methyltransferase 7): Short stature-brachydactyly-obesity-global developmental delay syndrome (ORPHA:464288, frequent)
- PEX16 (peroxisomal biogenesis factor 16): Zellweger syndrome (ORPHA:912, very frequent)
- FAT4 (FAT atypical cadherin 4): Hennekam lymphangiectasia-lymphedema syndrome 2 (OMIM:616006); Hennekam syndrome (ORPHA:2136, very frequent)
- COL2A1 (collagen type II alpha 1 chain): multiple epiphyseal dysplasia, Beighton type (OMIM:132450); Spondylometaphyseal dysplasia, 'corner fracture' type (ORPHA:93315, occasional); Spondyloepiphyseal dysplasia congenita (ORPHA:94068, frequent); 3 more
- SLC26A2 (solute carrier family 26 member 2): achondrogenesis type IB (OMIM:600972); Achondrogenesis type 1B (ORPHA:93298, very frequent)
- COL9A2 (collagen type IX alpha 2 chain): Autosomal recessive Stickler syndrome (ORPHA:250984, very frequent)
- GPC6 (glypican 6): autosomal recessive omodysplasia (OMIM:258315)
- MAN2B1 (mannosidase alpha class 2B member 1): Alpha-mannosidosis, infantile form (ORPHA:309282, occasional)
- FN1 (fibronectin 1): Spondylometaphyseal dysplasia, 'corner fracture' type (ORPHA:93315, occasional)
- PEX7 (peroxisomal biogenesis factor 7): rhizomelic chondrodysplasia punctata type 1 (OMIM:215100)
- PEX19 (peroxisomal biogenesis factor 19): Zellweger syndrome (ORPHA:912, very frequent)
- CDH11 (cadherin 11): Branchioskeletogenital syndrome (ORPHA:1299, very frequent)
- GLB1 (galactosidase beta 1): GM1 gangliosidosis type 2 (OMIM:230600, 1/1)
- CDH1 (cadherin 1): blepharocheilodontic syndrome 1 (OMIM:119580, 8/8)
- COL9A3 (collagen type IX alpha 3 chain): Autosomal recessive Stickler syndrome (ORPHA:250984, very frequent)
- KAT5 (lysine acetyltransferase 5): neurodevelopmental disorder with dysmorphic facies, sleep disturbance, and brain abnormalities (OMIM:619103, 2/3)
- PEX1 (peroxisomal biogenesis factor 1): peroxisome biogenesis disorder 1A (Zellweger) (OMIM:214100); Zellweger syndrome (ORPHA:912, very frequent)
- ATP6V0A2 (ATPase H+ transporting V0 subunit a2): autosomal recessive cutis laxa type 2A (OMIM:219200)
- PEX2 (peroxisomal biogenesis factor 2): peroxisome biogenesis disorder 5A (Zellweger) (OMIM:614866); Zellweger syndrome (ORPHA:912, very frequent)
- DVL1 (dishevelled segment polarity protein 1): autosomal dominant Robinow syndrome 1 (OMIM:180700, 3/6)
- PPP1R12A (protein phosphatase 1 regulatory subunit 12A): genitourinary and/or brain malformation syndrome (OMIM:618820, 1/12)
- CREBBP (CREB binding lysine acetyltransferase): Menke-Hennekam syndrome 1 (OMIM:618332, 9/24)
- EFEMP2 (EGF-like fibulin extracellular matrix protein 2): cutis laxa, autosomal recessive, type 1B (OMIM:614437, 1/3)
- KMT2A (lysine methyltransferase 2A): Wiedemann-Steiner syndrome (OMIM:605130); Wiedemann-Steiner syndrome (ORPHA:319182, occasional)
- ZBTB24 (zinc finger and BTB domain containing 24): ICF syndrome (ORPHA:2268, occasional)
- PRKAR1A (protein kinase cAMP-dependent type I regulatory subunit alpha): Acrodysostosis (ORPHA:950, occasional)
- PAICS (phosphoribosylaminoimidazole carboxylase and phosphoribosylaminoimidazolesuccinocarboxamide synthase): PHOSPHORIBOSYLAMINOIMIDAZOLE CARBOXYLASE DEFICIENCY (OMIM:619859, 2/2)
- EP300 (EP300 lysine acetyltransferase): Menke-Hennekam Syndrome 2 (OMIM:618333, 2/2)
- UHRF1 (ubiquitin like with PHD and ring finger domains 1): ICF syndrome (ORPHA:2268, occasional)
- COL9A1 (collagen type IX alpha 1 chain): Stickler syndrome, type 4 (OMIM:614134, 4/4); Autosomal recessive Stickler syndrome (ORPHA:250984, very frequent)
- KIAA0753 (KIAA0753): short-rib thoracic dysplasia 21 without polydactyly (OMIM:619479, 3/4); orofaciodigital syndrome XV (OMIM:617127, 1/1)
- DONSON (DNA replication fork stabilization factor DONSON): Meier-Gorlin syndrome 10 (OMIM:621528, 1/1)
- KIF22 (kinesin family member 22): Spondyloepimetaphyseal dysplasia with joint laxity, leptodactylic type (ORPHA:93360, frequent)
- CCBE1 (collagen and calcium binding EGF domains 1): Hennekam syndrome (ORPHA:2136, very frequent); Hennekam lymphangiectasia-lymphedema syndrome 1 (OMIM:235510, 7/7)
- LONP1 (lon peptidase 1, mitochondrial): CODAS syndrome (OMIM:600373, 7/7); CODAS syndrome (ORPHA:1458, very frequent)
- B3GALT6 (beta-1,3-galactosyltransferase 6): spondyloepimetaphyseal dysplasia with joint laxity, type 1, with or without fractures (OMIM:271640, 4/5); Ehlers-Danlos syndrome, spondylodysplastic type, 2 (OMIM:615349, 14/14)
- AMMECR1 (AMMECR nuclear protein 1): midface hypoplasia, hearing impairment, elliptocytosis, and nephrocalcinosis (OMIM:300990, 3/3)
- SOX9 (SRY-box transcription factor 9): Campomelic dysplasia (ORPHA:140, very frequent); campomelic dysplasia (OMIM:114290, 1/5)
- FBXO31 (F-box protein 31): intellectual developmental disorder, autosomal recessive 45 (OMIM:615979, 1/5)
- TAPT1 (transmembrane anterior posterior transformation 1): complex lethal osteochondrodysplasia (OMIM:616897)
- MN1 (MN1 proto-oncogene, transcriptional regulator): CEBALID syndrome (OMIM:618774, 3/3)
- ATXN7L3 (ataxin 7 like 3): Harel-Tora neurodevelopmental syndrome (OMIM:621377, 1/1)
- ROR2 (ROR family WNT receptor 2): autosomal recessive Robinow syndrome (OMIM:268310)
- CHST3 (carbohydrate sulfotransferase 3): Larsen-like syndrome, B3GAT3 type (OMIM:245600, occasional)
- FGFR2 (fibroblast growth factor receptor 2): Apert syndrome (ORPHA:87, very frequent); Saethre-Chotzen syndrome (OMIM:101400); Apert syndrome (OMIM:101200)
- TMEM70 (transmembrane protein 70): mitochondrial complex V (ATP synthase) deficiency, nuclear type 2 (OMIM:614052)
- CAMK2G (calcium/calmodulin dependent protein kinase II gamma): intellectual developmental disorder 59 (OMIM:618522, 1/1)
- COL11A2 (collagen type XI alpha 2 chain): Autosomal recessive otospondylomegaepiphyseal dysplasia (ORPHA:1427, frequent)
- BPNT2 (3'(2'), 5'-bisphosphate nucleotidase 2): chondrodysplasia with joint dislocations, gPAPP type (OMIM:614078, 2/4)
- PAX3 (paired box 3): Craniofacial-deafness-hand syndrome (ORPHA:1529, very frequent); craniofacial-deafness-hand syndrome (OMIM:122880)
- TRIP11 (thyroid hormone receptor interactor 11): achondrogenesis type IA (OMIM:200600, 1/1); Achondrogenesis type 1A (ORPHA:93299, very frequent)
- ZRSR2 (zinc finger CCCH-type, RNA binding motif and serine/arginine rich 2): orofaciodigital syndrome 21 (OMIM:301132, 3/6)
- COL11A1 (collagen type XI alpha 1 chain): Marshall syndrome (ORPHA:560, very frequent); fibrochondrogenesis 1 (OMIM:228520)
- DCPS (decapping enzyme, scavenger): Al-Raqad syndrome (OMIM:616459, 3/3)
- GUSB (glucuronidase beta): Mucopolysaccharidosis type 7 (ORPHA:584, very frequent)
- PEX13 (peroxisomal biogenesis factor 13): Zellweger syndrome (ORPHA:912, very frequent)
- ADAMTS3 (ADAM metallopeptidase with thrombospondin type 1 motif 3): Hennekam syndrome (ORPHA:2136, very frequent); hennekam lymphangiectasia-lymphedema syndrome 3 (OMIM:618154, 1/2)
- MAF (MAF bZIP transcription factor): Aymé-Gripp syndrome (ORPHA:1272, very frequent); Ayme-Gripp syndrome (OMIM:601088)
- SMARCA2 (SWI/SNF related BAF chromatin remodeling complex subunit ATPase 2): blepharophimosis-impaired intellectual development syndrome (OMIM:619293, 5/14)
- PAK3 (p21 (RAC1) activated kinase 3): intellectual developmental disorder, X-linked 30 (OMIM:300558, 2/2)
- CDCA7 (cell division cycle associated 7): ICF syndrome (ORPHA:2268, occasional); immunodeficiency-centromeric instability-facial anomalies syndrome 3 (OMIM:616910)
- PTCH1 (patched 1): holoprosencephaly 7 (OMIM:610828, 1/4)
- FLNB (filamin B): Larsen syndrome (ORPHA:503, very frequent); Larsen syndrome (OMIM:150250)
- CTNND1 (catenin delta 1): blepharocheilodontic syndrome 2 (OMIM:617681)
- PEX3 (peroxisomal biogenesis factor 3): Zellweger syndrome (ORPHA:912, very frequent)
- SMC3 (structural maintenance of chromosomes 3): Cornelia de Lange syndrome 3 (OMIM:610759, 1/16)
- MATN3 (matrilin 3): Spondyloepimetaphyseal dysplasia, matrilin-3 type (ORPHA:156728, occasional); spondyloepimetaphyseal dysplasia, matrilin-3 type (OMIM:608728, 1/5)
- RNU4-2 (RNA, U4 small nuclear 2): neurodevelopmental disorder with hypotonia, brain anomalies, distinctive facies, and absent language (OMIM:620851, 1/49)
- MAU2 (MAU2 sister chromatid cohesion factor): Cornelia de Lange syndrome 7 (OMIM:621570, 2/17)
- SLC35B2 (solute carrier family 35 member B2): leukodystrophy, hypomyelinating, 26, with chondrodysplasia (OMIM:620269, 1/2)
- FLNA (filamin A): otopalatodigital syndrome type 1 (OMIM:311300)
- WNT5A (Wnt family member 5A): autosomal dominant Robinow syndrome 1 (OMIM:180700, 3/6)
- PTBP1 (polypyrimidine tract binding protein 1): STAD syndrome (OMIM:621495, 1/26)
- RAB5IF (RAB5 interacting factor): craniofacial dysmorphism, skeletal anomalies, and impaired intellectual development syndrome 2 (OMIM:616994, 1/1)
- RAD21 (RAD21 cohesin complex component): Cornelia de Lange syndrome 4 (OMIM:614701, 1/1)
- HELLS (helicase, lymphoid specific): ICF syndrome (ORPHA:2268, occasional)
- PPP2R3C (protein phosphatase 2 regulatory subunit B''gamma): gonadal dysgenesis, dysmorphic facies, retinal dystrophy, and myopathy (OMIM:618419, 4/4)
- DEAF1 (DEAF1 transcription factor): intellectual disability, autosomal dominant 24 (OMIM:615828, 1/4)
- LOXL3 (lysyl oxidase like 3): Autosomal recessive Stickler syndrome (ORPHA:250984, very frequent)
- PDE4D (phosphodiesterase 4D): Acrodysostosis (ORPHA:950, occasional); PDE4D haploinsufficiency syndrome (ORPHA:439822, very frequent)
- AMER1 (APC membrane recruitment protein 1): Osteopathia striata-cranial sclerosis syndrome (ORPHA:2780, occasional)
- ATRX (ATRX chromatin remodeler): X-linked alpha-thalassemia-intellectual disability syndrome (ORPHA:847, very frequent)
- UBAP2L (ubiquitin associated protein 2 like): neurodevelopmental disorder with impaired language, behavioral abnormalities, and dysmorphic facies (OMIM:620494, 2/2)
- CCN2 (cellular communication network factor 2): kyphomelic dysplasia (OMIM:211350)
- PEX26 (peroxisomal biogenesis factor 26): peroxisome biogenesis disorder 7A (Zellweger) (OMIM:614872, 1/1); Zellweger syndrome (ORPHA:912, very frequent)
- PLOD3 (procollagen-lysine,2-oxoglutarate 5-dioxygenase 3): bone fragility with contractures, arterial rupture, and deafness (OMIM:612394, 1/1)
- TBX22 (T-box transcription factor 22): Abruzzo-Erickson syndrome (ORPHA:921, very frequent)
- HSPG2 (heparan sulfate proteoglycan 2): Dyssegmental dysplasia, Silverman-Handmaker type (ORPHA:1865, frequent); Silverman-Handmaker type dyssegmental dysplasia (OMIM:224410, 1/2); Schwartz-Jampel syndrome type 1 (OMIM:255800); 1 more
- SUMF1 (sulfatase modifying factor 1): mucosulfatidosis (OMIM:272200)
- TWIST1 (twist family bHLH transcription factor 1): Saethre-Chotzen syndrome (OMIM:101400); Robinow-Sorauf syndrome (OMIM:180750)
- MAPRE2 (microtubule associated protein RP/EB family member 2): skin creases, congenital symmetric circumferential, 2 (OMIM:616734, 2/4)
- ABCC9 (ATP binding cassette subfamily C member 9): intellectual disability and myopathy syndrome (OMIM:619719, 5/6)
- EHMT1 (euchromatic histone lysine methyltransferase 1): Kleefstra syndrome 1 (OMIM:610253)
- TUBB (tubulin beta class I): skin creases, congenital symmetric circumferential, 1 (OMIM:156610, 1/3)
- XYLT1 (xylosyltransferase 1): Desbuquois dysplasia 2 (OMIM:615777, 7/7)
- TMCO1 (transmembrane and coiled-coil domains 1): craniofacial dysmorphism, skeletal anomalies, and impaired intellectual development 1 (OMIM:213980, 11/11)
- PEX10 (peroxisomal biogenesis factor 10): Zellweger syndrome (ORPHA:912, very frequent)
- GAD1 (glutamate decarboxylase 1): developmental and epileptic encephalopathy 89 (OMIM:619124, 1/11)
- SLC39A8 (solute carrier family 39 member 8): SLC39A8-CDG (ORPHA:468699, occasional)
- RNU5B-1 (RNA, U5B small nuclear 1): neurodevelopmental disorder with seizures and joint laxity (OMIM:621302, 1/1)
- B3GAT3 (beta-1,3-glucuronyltransferase 3): Larsen-like syndrome, B3GAT3 type (OMIM:245600, occasional)
- PEX11B (peroxisomal biogenesis factor 11 beta): Zellweger syndrome (ORPHA:912, very frequent)
- CTNNB1 (catenin beta 1): Osteopathia striata-cranial sclerosis syndrome (ORPHA:2780, occasional)
- GNPTAB (N-acetylglucosamine-1-phosphate transferase subunits alpha and beta): Mucolipidosis type II (ORPHA:576, frequent)
- FGFR3 (fibroblast growth factor receptor 3): Thanatophoric dysplasia type 2 (ORPHA:93274, very frequent); Thanatophoric dysplasia type 1 (ORPHA:1860, very frequent)
- PEX6 (peroxisomal biogenesis factor 6): Zellweger syndrome (ORPHA:912, very frequent)
- PEX14 (peroxisomal biogenesis factor 14): Zellweger syndrome (ORPHA:912, very frequent)
- TM2D3 (TM2 domain containing 3): neurocardiorenal malformation syndrome (OMIM:621379, 1/1)
- MYH3 (myosin heavy chain 3): Freeman-Sheldon syndrome (OMIM:193700, 1/1)
- ALG2 (ALG2 alpha-1,3/1,6-mannosyltransferase): congenital disorder of glycosylation, type Ii (OMIM:607906, 1/3)
- PEX5 (peroxisomal biogenesis factor 5): Zellweger syndrome (ORPHA:912, very frequent)
- PEX12 (peroxisomal biogenesis factor 12): peroxisome biogenesis disorder type 3B (OMIM:266510); peroxisome biogenesis disorder 3A (Zellweger) (OMIM:614859, 1/1); Zellweger syndrome (ORPHA:912, very frequent)
- EBP (EBP cholestenol delta-isomerase): X-linked chondrodysplasia punctata 2 (OMIM:302960)
- DNMT3B (DNA methyltransferase 3 beta): ICF syndrome (ORPHA:2268, occasional); immunodeficiency-centromeric instability-facial anomalies syndrome 1 (OMIM:242860)

Identifier: HP:0012368
Synonyms: Flat facial profile; Flat facial shape; Flat facies
Parent terms: is a Abnormal facial shape
